Organism: Homo sapiens
Source: Harmonizome dataset ChEA Transcription Factor Targets (part 1 of 2)
Set type: transcription factor
Association: target gene-transcription factor associations from low-throughput or high-throughput transcription factor functional studies
Measurement: association by data aggregation

Genes (5469):
ENO1 NHSL3 CHAF1A BZW2 CDK5R1 SLC35H1 CCNO JUND PCMTD2 NACA4P GPBP1 CNTF DLX2 VPS13B LIN54 CHCHD6 NFATC1 CACHD1 AGO3 LOC100126784 MID1IP1 REXO4 TM9SF3 PSAP TSC22D1
SMAD6 RPL19 AP4M1 MYO16 RICTOR TADA1 NTN5 COPS8 EPB41L5 LPL AGBL5 TMEM97 HOXA5 MIR17HG SMOX CMTM3 KIT VPS37B PKP1 OSBPL5 CLPTM1L SPACA9 AP1S1 SCUBE3 GATB
LARGE1 SCARNA16 SYT2 L3MBTL1 STX2 CNPY2 EFHD1 RAB17 ACOT11 ELK4 EPB41L1 KAT2B MORN3 DGAT2L6 TAF9 GALM STK17A AMOTL1 DIRAS1 SOSTDC1 COMTD1 SPATA2L GADL1 IER3 CCDC93
CAPZB RFX4 DMD ZNF668 DNM3 SLC2A8 C9orf57 PAK1 TTLL13 LINS1 ADM SLC35E3 RCBTB1 RPRD1B NAV2 ZSCAN21 ABHD12 KPNA1 RRAGC COPG1 GNA14 CDK5RAP2 CEP72 SLC25A36 PTPDC1
PHTF2 EVA1A TRAF1 FADS1 SND1 COMMD5 RILPL1 PKNOX2 SPRING1 SRL STIP1 THRA SESN1 PIGT WARS2 SEPTIN6 MLX AGAP5 UMODL1 CAMK1 CRHR2 SOCS5 WHRN MAD1L1 GLMP
PFKP OC90 ZNF114 GDNF SLC25A4 RSPH9 VANGL1 DNMT3A PNLIPRP2 SCD BBS4 UNG SAR1A ERO1A TMEM14EP SLC9A3 SNHG7 TAGAP EFNA3 DYNC1LI2 CDRT4 DTNBP1 FUNDC2 SPC24 TLL2
TBC1D24 SHANK1 FASTKD4 GBE1 FOXRED2 RERE SORCS2 EIF2AK3 USP20 UBAC2 AGPAT2 CERS4 FSTL1 SLC2A12 PKN1 ABHD2 YEATS4 AK5 LINC01554 PIN1 ANKRD12 CRTC2 TMEM51 TASOR2 HMGN4
LOC728743 ACIN1 ARHGEF39 PPP6R3 YWHAQ UBE2I NRG3 SPON2 SLC7A5P2 CPEB1 RTKN UQCC2 FARSB IRX6 NAB1 LY6E-DT MMP2 ITPKB WDR73 ELMOD3 RGS12 TOMM6 RBPJ PTDSS1 LIPT1
FARP1 UBE2B ZNF815P MTHFD2 ATP6V1H CIMAP1C HPSE2 FKBP1A TAFA3 NTMT2 NUDCD3 C1GALT1 PLCB1 PRKRIP1 CASKIN2 ELOVL1 NPR3 FEZ1 ECE2 UBE2D4 ZDHHC7 LONRF2 LCMT1 POGLUT1 SHH
DKC1 MYO5A PMAIP1 RHPN1-AS1 DNAL1 OGDH CREM ZFHX3 MAP3K11 YAP1 BRD1 LAMTOR2 SNHG29 DAB2IP SIN3A SLC2A9 DHX37 BNIP3L CHST11 ZNF521 MRPL44 CREG2 FADD LMBR1L ERICH1
CLDN14 ANKRD26 TTC8 LAMA2 MGAT1 PRKCE PTMA FUBP1 PAIP1 SNORD83B PXK BTD SEPTIN7 TLE1 PRKCZ EMC2 GNLY NOXO1 C12orf71 ALDOA SLC27A3 CPB2 CYP4V2 SMTN MAP1LC3B
GSG1L KIFC1 MIR548H3 MXRA7 SNX29 PKP4 TMEM167B TREX1 KIF16B FRRS1 RAB25 PREPL PITPNB KIAA0825 ID3 MBOAT1 CREBL2 CRY1 ATP13A3 NUPR1 ACTN1 MAP3K14 KIAA1755 FXYD3 RMI2
NADK2 UBXN11 XRN1 ITPA ZNF853 RPS6KA2 ARRDC2 SEMA7A CD74 COG1 CNNM2 SHC4 ANO8 TMED1 MET ARHGEF18 ACTL6A TINAGL1 PPARGC1B PLEKHM2 CADPS MRPS16 VTI1A UGDH HTR2A
WIPI1 TCF7 SRSF10 MYL9 HEY1 HSDL1 TBC1D15 STX6 RPS21 CACTIN HSF2BP WASF3 FMNL2 SUMO3 OTUB1 ATP6AP1 EPC1 FER1L6 SKOR1 SH2D1B TRIM63 SUPV3L1 PICSAR STX16 RTN4R
ZFYVE1 NR4A3 CD83 GALE ATP6V0A1 LINC00589 AK7 BCLAF3 GAS2 TXLNA PKN2 LOC100134368 HES1 CALM1 MIR613 CNOT10 PHF6 CDH3 HSPG2 FKBP1AP1 SOX6 GXYLT1 TBC1D2B MYLIP SERINC5
PRPH BRD9 MME MICAL1 HM13 YTHDF2 S100PBP NDUFS7 IL6R DTX1 MNX1 RASL11B VAC14 PSMA7 BAZ2B WFDC10A FZD4 TRPC4AP KPNA4 CPOX FMN1 ZNF500 AFTPH SLC23A3 ATG3
LHFPL3 MRPS28 TRPM1 PPEF1 ARMC8 WDR7 CYP1A1 ZBTB2 RNF113B FRMPD4 TBC1D16 CHMP3 PDIA6 HNRNPL KCNN2 MOB2 LDB1 RPUSD4 ABLIM1 C6 TBCEL DAAM2 GET4 PIK3C2B GSN
RPL27 DUSP16 NRIP1 DEFB129 ANGEL1 NR1I2 COX20 TDRD10 STAT1 MYBL2 DPY19L2P2 DHX9 SKIC8 GTF2H1 LBR ZBTB8B DENND2A GAB4 C3orf36 TWIST1 HPD GTF3C2 RNH1 SHPRH TIMM8B
NLGN1 TIAM1 RRAS TBC1D7 ZFC3H1 SCFD2 CYP2U1 RPL3 TGM2 GNS UBTF PHYH PGLS LRRC37A3 MRPL30 ESCO1 RHBDF2 AHNAK UBE2Q1 ITPK1-AS1 MIOX SNX27 ORAI1 SPAG4 PIP4K2C
SLC19A1 REEP4 COL18A1 PROS1 MYL5 SLC36A1 PHYHIP AAK1 FBF1 CELSR2 FCRLB POLM MIRLET7B LOC389765 MKRN3 NAT10 DST ADNP2 PANK2 ANKS1A FAXC CMSS1 PTTG1IP TMEM120B CCDC70
ITPK1 SNRNP25 PRKAR2B KLHL15 KLF4 SLC25A46 RPL23AP32 NFATC2IP SLK C2orf76 SUMF2 PRAME AFF4 FCGR2A SHQ1 DPH5 PABPN1 BFAR CLMP RNU11 LRP4 CHGB FAM86DP UBR4 FOXK1
PCDHGC5 CNKSR3 TRMT112 KIF13A ATP6V1E1 C19orf73 GREB1 NOX5 ORAI3 P2RY6 RHEBL1 C17orf67 FGFRL1 RASA3 ATP6V0E1 HSPB2 ANTXR1 CEMP1 SNX16 BTG4 MOB1B TNFRSF19 GRM5 POC1A DLEU2
SNCB PDCD1LG2 PPP3R1 ARAP1 NSMCE2 GAN EYA1 PSMG4 RGS3 VGLL4 CLYBL ZBTB25 PNISR JOSD1 FBXL14 TF CCDC171 DEDD2 RPS10 FNBP1 TNKS2 FASTKD2 PACC1 ALK PRMT2
LRP11 TRAPPC3 DNAJC27 FIG4 BRD2 SLC25A13 UTP25 MACROD2 ZBTB17 KLF7 RAB4A ANKRD46 PLEKHG3 TJP2 ZNRF2 NOL4L RREB1 UBE4B TBCA SBNO2 DLC1 ATAD3A CBFB NADK MRPS22
POLR1B AP1S2 IQCE AZI2 KCTD5 NFIC SSU72 ZBTB20 IPO8 ADHFE1 CHIC1 OCA2 ZFAND2A DPP9 HELQ IDH3B IFI27 MASP1 VILL SYDE2 EFCC1 MGC16275 SLC38A7 SNX30 PMVK
SNHG5 NUP188 MYO18A FAM168B PHAX GAB2 ARFGEF2 CAD AP2A2 ELK3 NSMF OLFML2A CSPG4 TAX1BP1 ZNF276 FCSK CD101 RAMP1 HIVEP1 POLR2B UBE2U PGBD5 EPHX4 CTDSPL HAO2
MSRB2 CPT1C ADGRF2P RABEP2 OAT PART1 COMMD10 STPG4 PLIN3 TCF4 AATF RPS8 GRN ATP6V1D GEMIN8 WDFY2 MRC2 GFOD2 EHD1 RCC1 MARK4 TUBB4A OR7A10 DDX12P RSAD1
CHN1 NFYC FBXO16 FOXL2 RAD51D ASH1L PRKD1 SLC25A38 MRM3 SREBF2 FOXD1 LIPG FGFBP3 EPS8L2 DUSP22 LPAR1 IGSF11 RAP1GAP PARP16 SPMIP4 MAP4K4 ZNF232 TUBG1 INO80D LINC00518
FAM167B ST3GAL3 RHOQ GYG2 SLC16A10 REPS2 MERTK ZNF263 DCUN1D4 MECP2 HERC2 AHRR SLC1A7 STXBP5L LYRM9 PRKCA GOLIM4 RELB MRPL2 PLXND1 RGS17 WDR91 PDCD6 BATF3 TBC1D22B
DOK3 CENPA DPM1 PYGL LDLRAD3 SNAPC4 PTPRA GATAD2A GRHL2 SMPD1 UQCC6 TFAP2A TMEM105 TOLLIP CDH1 ANAPC4 ABHD4 C20orf173 ADAM23 ZNF169 ZNF771 SPHK1 MIR340 ATG10 SLC66A2
POLDIP2 MGAT5B PANK1 RENBP PDS5A BCL6 ARC XPO1 SLC25A40 LRIG2 PIK3CB DNAJB12 LMCD1 MARK3 MATCAP2 SIGLEC1 PILRB EDN2 MASTL USP54 UBR3 U2AF2 TENT4A SAP30BP AKAP6
HNRNPU PCGF2 EIF3G HAUS8 CARF SBNO1 BCAP31 MIGA1 SMIM7 CD300LB SKAP1 TPPP3 TSPAN4 MATR3 PRR14L TBC1D13 EEF2 CD70 DIPK2A SLC25A44 DNAJC15 TBC1D22A PACRG GSTT2B ADAMTS16
YIF1B ABCC1 CCSER2 WDFY3 ASPSCR1 TXNRD1 PISD SLC4A4 VWA8 RANBP10 IL12RB2 ABCF1 PLPP3 EN2 LDLRAP1 FANCC B4GALT4 SLC41A2 MYH3 MIR1471 OSBPL1A DCHS2 LONP1 PRIM2 CHST1
SYN3 KCNAB2 MNMIP1 METTL21A CINP CD9 SMIM29 GALNT9 CYP20A1 KNCN ACAN MCF2L2 PRKAR1A XPO6 NOP14-AS1 TSPO SLX9 CDC16 CTNNAL1 CRIPAK MAPK4 THADA GPX1 RXRG SCARB1
TIMP3 SP8 ZNF710 CUBN CFAP61 ENTREP1 RORA FLNB CANX TIMM44 PRDX6 BBC3 TMEM177 EVI5 ZFYVE16 RB1CC1 CNNM4 PLXNA1 MSL1 CDH4 SPATA20 MYH7B ZC3H7B GAL PIWIL3
SGO1 PRF1 SOAT1 TOR4A RNF149 HMCN1 P4HB ASTE1 TARS1 SEC61A2 OTOL1 MIR148A ISG20L2 DUSP12 ZIC5 NCBP2 SEC24A PFKFB2 HS3ST4 EDA GNG4 PLP1 IMP3 SHMT2 CDC5L
CSTPP1 HACD3 TMC6 AEBP2 PTPRG LSAMP ZNF790 MIR874 SYTL2 IL19 VPS26C FDX2 ARSG CCSER1 TMTC4 SORBS1 FGD1 ATF7 CD244 ZCCHC9 MYH10 PELI2 NKPD1 TAF8 TCEAL4
GRAMD4 MAST4 AAAS TAF12 EFL1 NLRP6 FANCL PIK3R2 NRP2 SLC24A3 EDC3 PPP1R15A USF2 LBX2 TRNP1 AVL9 FGFR4 GNB2 NPPA ZNF12 JAK1 SDHB EIF3A DDX3X PLEKHH1
PEDS1 IQSEC1 PLCG1 LYST ARPC3 TLN2 PER3 CBFA2T3 TEX44 DCTN4 PTP4A2 SRPK2 SVOP UTP18 TRMT9B ENTPD6 SUPT4H1 MCM2 PACS1 DOP1B BACH1 NEURL2 TMEM51-AS1 TMEM150A RHOF
SLC26A2 CCDC126 APC PCGF1 NEAT1 ATP6V1B2 PEBP4 HOXB7 RALGAPA2 PRPF3 COL9A1 TMEM201 CDHR3 CUX1 EIF4H ECI1 EIF2B3 CDK15 MIF RAB32 SLC20A2 STK17B SLC23A2 SNX32 STAMBPL1
FBXO21 VMA21 PRSS8 ZBED3 L3HYPDH TMEM268 TRIM62 RBM39 HNRNPF FAM217B CLIC5 MYH16 ANKRD42 PDGFA REL GNG7 ERF MAN1A2 C8orf33 GOLGA5 DENND1A WNT4 CSNK1A1 SPATA2 SNTG1
RAVER1 TPP1 TBX4 ZNF184 RNF157 PIP5K1A CFAP144 RBAK SLC5A4 PRKCD CNOT8 TLR1 RAB3IP C6orf15 LIN52 LMLN MCU UBE2V1 AK1 GAREM1 CYGB PRDX4 VWA1 SPTLC3 EXT1
BROX MPV17 LYSET NBPF15 EXOSC10 C19orf48P NCAPH KLHL6 FAM124A YBX1 GGNBP1 LTBP2 DNAJB6 COX14 SEMA3B HMBOX1 LPIN2 SLC7A7 LINC00313 ZNF219 HMGA1 PTPN2 CRKL PCSK6 EEFSEC
MIR146A VEZF1 COA8 AMZ1 KRABD3 LEMD3 RBMS1 KANK4 ATP9A PCED1A TYMS B4GALT3 TSC22D3 PARP15 PRMT7 CCDC13 D2HGDH C17orf100 SIM2 BAG3 CRADD LINC02915 PSMD6 NAT9 QPCT
ACOT13 OR7A5 ZBTB7C FOXK2 ABRACL TPPP ZDHHC17 CHKA NFIX MESD IPO13 RMC1 TMC4 SH3GLB2 SNX3 TMEM250 RPL23 PRDX1 MYO1H SFTPC NTSR1 INTS3 DCTD BCAS1 FAM149B1
MPPED1 ANAPC16 CBX2 GPR146 RAET1K PLAC9 SHTN1 LAMA5 EIF4B CELF2 C2CD4D NF1 CNOT4 FAM222A COX19 GALK2 MPP4 CHP1 CYREN FDX1 SFR1 EIF2B5 MMACHC LMTK2 TDG
RPL41 EIF4A2 XXYLT1 NTMT1 SLC16A1 PLEKHA7 GREB1L MRPS15 DNAAF9 CCNYL1 MUC5B BOD1 REV3L LUC7L3 RAD23B RGS20 NPY PPCDC EXOC2 ZNF317 ARPC1B PDXDC1 CEP63 CALR CD47
VPS35L CHD4 ARL4A HSPBAP1 ANKRD39 SLC67A1 CDCA4 LRRC52 USP1 RHOBTB1 SDCCAG8 ZNF862 STX4 MEI1 CYRIA LINC01465 NELFA FAM20C SLMAP APBA1 TRIO FBXO10 SNRNP70 PI15 SGIP1
FGF13 IRF2BPL PRPF38B PIM3 NTRK2 GLUD1 AFF1 DOK7 NRG2 TBK1 CNPY1 LAG3 MIRLET7A2 PRODH CHKB DPYSL5 ZNF620 SSH2 CHSY1 FAM161A CTNND1 ARHGAP17 BPTF ARMC3 IMPDH2
ARSI GRM1 TTLL7 SUPT3H PRDM10 GIGYF1 DOCK9 PLEKHG1 ZNF469 FBXO17 CAPN2 CHD5 ASPA KLF16 SSBP3 ICA1L RBL1 NCOA6 CHMP6 SHISA2 MAFB UBASH3B CCDC125 ZBTB43 SLC25A39
ADAM12 C6orf89 STK24 PI4K2A BID SLC44A3 CUL4A PARD3 ABCC2 CFAP74 DACH1 TNFRSF1B TM9SF4 TP53INP2 ACSF2 SLC30A2 ZC3HC1 ESCO2 ZFPM1 ATP6V0A4 B4GALT5 DNAJC8 GTF2A1 MBTPS2 ZSCAN9
DRD3 VPS4A RCOR3 HERC1 SIK3 SPPL3 TECTA NHS LYRM2 GRK5 TMEM17 RBFOX1 ODAD1 STK4 CXADR FAM43A HPDL ADSL MAP3K9 KCNQ2 QSOX2 MRGBP RUNX1 UBR2 SMAD7
CNBD2 LRIG3 TGFB2 OTULIN KIF17 SYNGR1 ATP5F1E RIOX2 EHD4 TMEM71 SLC9C1 TSPEAR-AS2 TRPV2 CCNP MUC20 ZNF75A COL14A1 AQP7 HRH3 ZNF778 CDH5 MIR101-1 NME4 RNF186 HHAT
CRYGN METRNL GET3 HAUS6 IGF2BP3 UBE2N NOP58 SDC4 CBX4 ZFP91 CDK17 SIRAL2 DPYSL4 POLR3E UBALD1 ETV3L NCOA3 FARP2 HIPK2 TNRC6A MTRF1L SDAD1 SNORD104 C10orf95 ABLIM2
ADAM11 NCOA5 CYB561 FAM149A SPACA3 LOC442293 PPL CLCN6 NARS2 TERF2 QKI HIP1R BSG TAF7L AP5S1 EYA4 KIAA0040 ATP13A4 CSDC2 TK2 AGXT2 GMFB LRIG1 C11orf24 HIRIP3
PALB2 ZEB2 NR6A1 ROBO1 HNRNPAB ISCA1 SASH1 KIAA0930 NRBF2 SCARA5 PHB1 SYT14 LYSMD3 PAM16 WAS SIDT1 PADI4 P2RY14 ERCC4 GK DMXL2 SLC35F3 GALNT11 PP2D1 ATP10A
PFDN2 ELF3 BASP1-AS1 TMEM183BP SERPINE1 REEP3 LSS AP3S1 FAM53C URM1 FAM50A SEMA5A LINC00207 ACP5 PDK3 CD200 ABI1 BCAR4 METTL16 SVIL CFAP65 HEXB PI4KA NCF2 PET117
MIR92B HAR1B SPG21 SCAF11 GTF3C4 GCNT4 FITM2 PRR25 ARHGAP26 MED27 RNF213 DAPL1 HCN2 SNX13 SLC7A5 CALML6 AVPI1 GJA3 NCKAP5 ROCK2 SWAP70 UNKL NDUFAB1 ZDHHC8 SAMM50
SMS NPTXR ART3 LAMC3 LPP TSGA10 SERPINE3 MED15 NFIB GPSM3 MFSD12 VWCE ZNF311 NPAS3 MIR219A2 PDZRN4 RBM19 SYNJ2 ISLR2 ALKBH4 CMC2 PCM1 TVP23A MIMS2 CLNK
USPL1 DOCK4 UBC LMF1 SETD1A LACTB2 CYC1 C7orf25 CDH23 TRIM38 POLR2M PCYT1A DPH1 ARHGAP12 SLC12A8 RTP1 SRM RIF1 ZAP70 DNM1P35 CHD2 ZSWIM5 DEPTOR RFLNA MRPS18A
CARD10 SHISA7 SLF2 PBX4 BOK SORBS3 PWWP2B IKBKB KATNB1 TYRO3 DCT FAM180B OR7C2 TOP6BL BIN3 MIR1913 GFRA3 ARHGAP23 KLHDC2 ZNF354B DCXR RAB22A EPS8L1 SCG5 PARP8
CLK1 GARNL3 RBFOX2 NCCRP1 RPLP0 CPPED1 AOPEP ARAP2 NQO1 DIPK1B ATG13 LGALS3BP MAPKBP1 SLC7A5P1 SLC2A10 DSTN ZC3H13 SUSD5 DBNL HBS1L CTSL UBB TTC39A MAML2 F2
CCNT1 ATF4 LDHAL6A CEP290 IGSF3 ANAPC5 FGR RAD23A PIP4P2 TMCC2 NOAZFP LPCAT2 CA5BP1 TSPAN14 MIB2 MSRA KCMF1 DDIT3 DLGAP4 FAM131C COQ10A ZNF639 SAXO1 MBP TPCN1
TENM2 MIMS1 AMD1 MSI1 AFF3 PPTC7 SULF2 HAS2 KLHL31 KDM4C CREB3L2 SIAH1 CHCHD5 GBA1LP FUS CLCN4 ZNF644 CHEK2 IQGAP3 VAT1 STX7 CTSD RUNX3 TEKT3 NR1D2
PADI3 PLOD1 IRF4 MDGA2 MCUR1 GPSM2 OLFML2B FRYL LDB3 ETV1 COL13A1 LOC642852 ARHGAP35 HAUS5 ARMH3 CDK7 ACACA PAGR1 NINJ1 SNX19 TIMM13 SETDB2 VCF2 RAD51B DNLZ
RAPGEF1 TULP4 HLA-G PIR NLRC5 SLC39A8 PRPF40B RIMOC1 MRTFB HSPA9 ANKRD6 TRIM56 CBX6 SOCS3 AKNAD1 PACS2 SCMH1 GAS2L3 DLG1 OR10H2 GNB1L MZF1 MYLK POM121L2 PDE4A
TMEM259 BHLHE23 C19orf12 SOX10 GRIA4 ERRFI1 ABHD17A BORCS7 COMMD4 SPRYD4 MOG PICK1 CD81 KRT23 CSNK1E E2F6 SYMPK RPS6KA1 PALD1 KLHDC4 GCFC2 SLC19A2 SCARNA6 KLHL12 NDE1
MIR663A OMA1 UTP11 BBS5 LOC100132831 LOC284023 B3GNT7 PCK1 DHX57 ZFP36L2 PSD3 CNTN1 TOMM34 PACSIN1 NOP10 CLN6 CCNB1IP1 KCNJ16 NCAM2 CYSTM1 ATXN3 HNRNPLL COQ7 GINS1 SLC29A1
MTCL2 SNX9 EEF2K HELZ2 CEP250 BCKDK HSPA12A SMG5 BCL2A1 EHHADH ATRAID PRKAA1 NUDT9 SLC7A4 CLXN RPS6KA5 MPC1 ICA1 KCNJ4 LCORL DCLRE1C RAD21 LINC02860 SH3TC1 MFSD2A
FBRSL1 TEX14 IL17REL LOC153910 ATP12A CCDC12 PRMT8 FAM78B IRS1 PRR3 CCZ1 ILRUN RASSF3 DYNLRB1 PTPN1 THEM6 BMPR1B IARS1 RNF144B LIMK2 BBX IGSF6 PPIF TLNRD1 UBE2L3
CAPN12 HUS1 RHOBTB2 LGI1 ADIPOR1 ZIC1 CEBPB ECPAS FBXL13 SH2D5 INPP5B PPP1R13B NPL SNORA28 GTF3A JAK2 HMGCL CCR4 RRN3P2 AUH RPP25 C1orf21 MIR574 LRRC8D FCHSD2
SNX25 UPK2 PPFIA2 RLBP1 DAXX GNPTG NIPAL3 DCAF13 CADM2 MARVELD2 LINC00469 TLCD1 VAV3 PDCL3 ZFAND3 UQCC1 ARF4 TPRA1 BCL2L10 RGS9BP KDM3B GYG1 DHX29 IQCK CEP68
CPQ ZFYVE9 BMP6 UVSSA ANO7 BRF1 TMPRSS5 GFPT1 SPAG17 MLLT3 HPS1 TMEM218 URB1 MED13 GRK7 NQO2 FBXO44 CYB5R5 MIRLET7A1 OTUD3 CYTH3 S100P SPRY4 MGRN1 SCO2
DNAAF5 DEPDC5 EID3 LOXL4 LOC284798 REPIN1 SCARF2 ADAP1 ST13 R3HCC1L RCN2 CYCS ARFGAP3 ANGPTL7 PLCXD3 ZIC2 RBBP6 MIR193A MIR450B ZNF559 BEAN1 SNRPD2 AMACR LINC00479 RPH3AL
CYB5R2 GNA11 DSCR9 SYF2 DGKB KPNA2 GTPBP2 SCGN LINC00473 ITSN1 SPRY2 MN1 TSPAN10 DPP7 DLGAP1 EXPH5 HPX RIMKLB MED13L FLYWCH1 BRSK2 RHNO1 ATF7IP PRKD2 TTC23L
RPN1 TET3 TICAM1 IGF2BP2-AS1 PPFIBP2 AMOTL2 BTBD10 CHCHD3 KCNJ10 SLC6A15 PIM1 SUV39H2 RAB5A SMARCD2 MAU2 RUFY3 SNX24 FZD7 SERPINA10 ASXL2 NR3C2 SCGB1C1 SPATA8 MAML3 ABHD18
ATP8A2 HTRA3 SLC7A8 CLASRP B3GAT3 RASGRP3 TRAF5 CYTH4 PRR5L LTBP4 ACSL1 ALDH2 CMTM4 CDC14A ITGA6 LSM5 PCNP FGD4 CBY3 TRIB1 AQP2 GPRC5D CEP162 RGS7 MCC
NCALD UBE2D1 ADGRD1 TMEM52 CLTA CNDP2 ARMC5 ITPR2 WASL GFOD1 POGK RAB38 PRKN MTAP TUBB2A CD68 KCNG3 FNBP1L BHLHE41 PCYT2 TAF4B HELZ ATP11A COL20A1 GNAI1
GRB10 ANKRD50 DAG1 LOC340357 MICU1 ZNF622 NDUFB7 CENPM NOC3L PDXDC2P-NPIPB14P MOB3B ELOVL6 PDXP FHAD1 JMJD7-PLA2G4B EXD3 CDK19 FERMT3 MCAM PADI1 ITGA9 MRGPRF SF3A2 SEMA4D DLG2
ECT2L SGTA PLEKHH2 SOX12 AMZ2 DVL2 GUCD1 LRRFIP1 CITED4 BCAN FAM120A2P NAV1 IL23R HEG1 QTGAL CP CORO7 TTC7A ANO6 H2AZ2 PSMA1 COPRS OSER1 JAG2 IL27RA
NUDT1 ARMH4 POFUT3 WWTR1 FRG1 AK9 ASAP3 ATP6V0B CDH15 ROM1 ATP8B1 LGR4 SIDT2 FBXL17 TTC3 TMEM143 ST14 XYLB OR9G9 MYOZ2 RGL1 CACNA1H AP1B1 NAP1L4 BRCA1
NPLOC4 MIR922 PEBP1 NHSL1 SLC5A1 ZNF524 PICALM FNDC3B MIDEAS TM4SF1 MRPS34 CHID1 ARK2N SELENOW GBA1 SMUG1 MAPK12 MADCAM1 APC2 KIF1A GUCY2GP BIRC6 TTC7B KLF12 MRPL34
ZNF112 ANKRD33B TXLNB TBC1D5 LRP2 PRMT3 RPP14 CLDN20 JADE2 CCNG2 SMURF1 DGLUCY STT3A DHRS4L1 PIP4P1 HACD1 MIPEP KTI12 KCNQ5 TBC1D9 TNFAIP2 FLCN HCFC1R1 ATF2 STK25
CRYGA RASAL2 MVB12B EPS8L3 SCAMP3 TXNRD2 GSTM4 TMC1 AGPAT4 THNSL1 LAMA1 SP1 OR2V2 DNAJC16 EPS15 CD164 GDF15 TCN2 NINJ2 PYROXD2 NOCT JAG1 ANTKMT PROM1 BTBD6
RPL35 GIPC1 PFN4 DSCR4 RABGAP1L ERP27 FNIP2 HRH4 ABCC4 MMP14 ERC2 PLEKHA5 PLGRKT SMIM20 PRDM15 AGER CXXC5 EIF2B2 MRPL36 ANKRD44 HIBCH WDR43 FAF1 POPDC2 C1orf198
DDX42 PRRC2B CLHC1 ACTBL2 SECISBP2 MX1 RALA PIEZO2 SCUBE2 DAB1 PCCA SIN3B VSTM2A SLC17A5 ODF2L PDZRN3 ZKSCAN2 GMPR TET1 RPL22 NES KIF3B OAF UBA2 TMCC3
SYNCRIP SERGEF CCDC83 PAPOLA HLA-A GSG1 ETS1 TTLL12 LZTFL1 SPRED2 EYA3 GZMH GAS8-AS1 SEPTIN9 ZNF706 STON2 GABBR2 GRIK2 LEMD2 LOC440173 DGCR6 FARS2 CUL4B SLC46A1 SETBP1
LYPD3 DENND4A CIMIP1 CASQ2 ACP7 ZC3H15 PBRM1 JUNB ZCRB1 ZNF507 HSF2 LMX1B KANSL3 TRAF3 ZNF438 TOR1AIP1 RALY NFKBIZ HNRNPH3 CSRP2 NANP TANC1 HNRNPUL1 ST6GALNAC3 COLGALT1
GPR158 PCNX4 RGMB CBARP FGGY STUM KLHL24 DNAAF2 FKBP9P1 MMP17 ARHGEF7 MAP2K2 MTHFD1 EWSR1 LMNA ABCC12 MFHAS1 SYK RIN2 PUM3 GLT8D1 MIR34A PARP3 FNTB CUL5
HSF4 CIMIP6 PSMA3-AS1 BDH1 P2RX7 SLC2A1 CEP170P1 SNTB1 KLK4 FHIP1A GIGYF2 GPR31 SENP6 PPT1 FOSB PRICKLE3 PCOLCE2 URGCP UBE2R2 EMC3 CAPN3 CDKN1B EPM2A ST6GAL1 LOC285692
INKA1 PHKG2 MIR30D DPF3 PDE4DIP TTC9B MAD2L1BP ID2 GLYR1 SLC25A10 LINGO1 HNRNPDL MSGN1 HEMK2 UBE2O TMEM267 ADAR FNIP1 DUSP4 ATP6V1E2 NEMP2 AKAP8 PXN CHRNB3 PPAT
SIRT1 LINC00310 LRRC8B MPST SNORD103C PRKCB ABHD17C ACTL8 RGL2 RIPK1 PLA2G10 PADI2 A4GALT CEP295 SNTA1 NOS1AP MGME1 PIKFYVE MYO10 C1QTNF8 TRIP6 BLK FAM187B OTUD6B HR
RPRD2 TRPM7 ZFYVE28 CACNA2D4 ADARB2 COX5A NFKB1 MEGF11 SH3PXD2B DHRS4L2 SPOP COL15A1 CHN2 OSBPL3 KLKP1 MIR1-1HG TOP2B GCN1 LRRC37B GGT6 ERBIN NELFCD PLPPR5 RBM6 LURAP1L
DDIT4 U2SURP LIMA1 ELAPOR1 CSMD3 SNCA VPS11 RPL8 ZNF608 AZIN1 OSGIN1 ARL2 LINC03042 ATG14 PSMB3 PNPLA3 MIR1281 LINGO2 FUZ C2CD3 CCDC86 CPM CUEDC2 ANKRD9 LRRC58
ESPNP ITFG2 APBB2 TEX264 NRXN1 DAB2 ASB9 MAFF TRAPPC9 ISG20 ATP6V0D1 INSIG1 CNIH3 STKLD1 QPRT TRMO PRG3 FOXO3 ZNF292 F5 EPN2 DDX20 RC3H1 PDE4B CD300LD-AS1
CFL2 TPP2 FAM222B ANKH BPIFB1 RIPOR3 TLE6 SIPA1L3 GARS1 INHBC STXBP5 NOL8 FBXO32 MIR1205 GATD1 ZNF703 BRD4 HBP1 SLC6A19 PNO1 WDPCP ARMC9 FGD6 ARL2BP ANXA5
SLC1A4 SMG9 ICE1 RAB11FIP3 ACSBG2 REPS1 ME3 RPS10P7 MIR532 RFX2 THAP8 ZNF667 CDRT15P1 DNHD1 MAPK3 PHGDH SPOCK2 NBAS PDPR TIMM50 RBM20 MACROD1 LAPTM4A CPEB3 CHCHD10
STK3 C1orf159 PLCE1 DNASE1 RBBP4 DEXI GABRG3 ELAVL3 SH2D6 ECHS1 IL24 PSMC4 ANKRD35 ZNF37BP HIVEP3 CHRM1 ZBTB37 LIMD2 PTDSS2 TRAP1 MXD1 NR2E3 FAT3 DIPK1A SAE1
MED28 CCN1 ABCB6 DHRS2 LAMTOR3 DDC EIF6 ADCY9 SLAMF1 AKAP8L RCOR1 ATXN2 RTN3 CYB561A3 SLC4A2 MIR570 SCRN1 VTRNA1-1 CNGB3 XPO4 ST7 OXCT1 ADAMTS8 DHRS13 ERCC6
DCAF5 NBL1 SLC8A1 HPS3 AMHR2 TMEM134 SLC25A24 HLA-DPB2 RCCD1 SYNJ1 ATE1 KREMEN1 ZC3H8 PIP4K2A GHR NLRP9 DCK NF2 TRIM9 TTI1 KLHL38 IFT70A RBM14 NR1D1 GTF3C1
USHBP1 ZCCHC14 KIN MBD1 CD8B RRP15 CEMIP2 EIF4EBP1 SIX5 DUSP28 CDYL CIMAP3 FAABTP TRAPPC6A TM2D3 COL25A1 TRIM37 OTUD7B SNRNP200 DROSHA HYKK HDAC4 PTX3 MRNIP PHF1
C7orf33 MRPS2 MTCH1 SLC7A11 AGRN ADAMTSL3 CEACAM3 PARS2 LOC115110 ANKRD27 WNT2B GPR179 MIR634 FAIM2 CPNE5 RFPL1S GFM1 ARVCF KCNN1 ARHGAP31 APOD ABCG5 ANKRD30BL CTTNBP2 KLHL5
ADISSP RAB5C PMF1 CNN3 GMDS PTPRJ REX1BD LOC100132215 CTSV RPS9 SH3PXD2A SLC33A1 MIR1827 KRT77 C5orf24 DUSP7 COL4A2 SELENOO TXNL4A MEGF6 PLD1 HDHD5 DCAF1 ETV6 PUS10
MGAT5 VPS26A KCNH1 GGA1 PATZ1 ARSA POU3F3 TRIM7 SNRNP35 MTRR E2F5 CLPSL2 RRS1 ADGRG6 ZNF549 ODAM MIR591 NRN1 TMEM117 MTHFD1L SEC22C PRKAR1B STARD13 NEDD9 NABP1
MAST2 NPC1 MCCC2 ZNF704 STK32B SEC22B TSPAN5 SRP54 AKAP1 MAGI2 ZNF718 RAI14 ITGB2 CDK6 ST3GAL5 PDILT PITPNM3 NCKAP1 CHRNA1 GCNT2 RAB3A PLAT MIR548Q GTSE1-DT DDX55
SENP1 NIT2 NDST1 CLN3 CHMP2B GAS6 STMN1 SCGB1D2 SKIDA1 PGM5 RELN FAM168A PDK4 RGS9 RARA HIBADH TIMP2 MYO1C BCAS3 H4C1 NBPF1 KANK1 PPP1R1B SIPA1L2 RBM15
FCRL6 PM20D2 ZNF652 PDIA5 BANF2 TIMM22 CFAP410 PTPRN2 S1PR4 IL7R PKN3 MGC16025 PPARGC1A DDX39A LAGE3 RTCB RARRES1 ZNF213 ETNK2 CGGBP1 NFATC3 SOX5 SLC3A1 KAT6B RAB8B
YY1AP1 H6PD SUB1 GSAP USP49 MEX3D SEPHS2 CIZ1 DNPH1 KCNAB1 PIM2 INKA2 HPS4 EMC8 LHB EIF3K GNPTAB BEND3 CASK GCM1 IFT81 AFG1L SELENOV XYLT1 SRRM1
SCAPER CPZ PACSIN2 HDAC2 KDM5B RIPOR2 TNFRSF8 TUBB3 SRCAP MIR125B2 ZCCHC2 ARHGEF10 TBC1D10A TSPAN15 ENAH ILKAP DNAJC13 ANKS1B ARHGAP24 ZNF767P UBE2K RIBC2 POC5 VDAC1 SLC15A4
CRPPA TRIM39 NME1 LAMTOR4 EGFL8 ADAMTS3 RAB2A ZBTB10 YBX2 BEND7 TEAD1 SNX2 BTN3A2 TMEM67 UBE2V2 SREBF1 FNBP4 LEAP2 ATP8B4 SLC35F6 AP3D1 GP6 VEPH1 BCAS4 GJB2

Set: MITF
microphthalmia-associated transcription factor. This gene encodes a transcription factor that contains both basic helix-loop-helix and leucine zipper structural features. It regulates the differentiation and development of melanocytes retinal pigment epithelium and is also responsible for pigment cell-specific transcription of the melanogenesis enzyme genes. Heterozygous mutations in the this gene cause auditory-pigmentary syndromes, such as Waardenburg syndrome type 2 and Tietz syndrome. Alternatively spliced transcript variants encoding different isoforms have been identified. [provided by RefSeq, Jul 2008] (NCBI Entrez Gene Database, 4286)
Link: http://www.ncbi.nlm.nih.gov/gene/4286
